Organism: Mus musculus
Source: MSigDB 2026.2.Mm, Mammalian Phenotype Ontology

Members (9):
Eif3c, Arb2a, Ednrb, Mcoln3, Kit, Kitl, Mitf, Pax3, Tbx10

Set: MP_HEAD_SPOT
the appearance of a round area of white fur on the head
Exact source: MP:0002939
